Organism: Homo sapiens
Source: GenCC gene-disease validity submissions

Genes (1):
- OTX2 (orthodenticle homeobox 2): moderate (autosomal dominant, Ambry Genetics); strong (autosomal dominant, Labcorp Genetics (formerly Invitae)) PMID:7588062 PMID:15846561; supportive (autosomal dominant, Orphanet) PMID:15846561 PMID:20396904; definitive (autosomal dominant, G2P) PMID:15846561 PMID:18628516

Disease: syndromic microphthalmia type 5
Identifier: MONDO:0012413
